commissural neuron axon guidance
Rattus norvegicus, Gene Ontology annotations

The process in which the migration of an axon growth cone of a commissural neuron is directed to its target in the brain in response to a combination of attractive and repulsive cues.

Identifier: GO:0071679
Synonyms: commissural neuron axon pathfinding
Parent terms: is a axon guidance
Aspect: biological process
Evidence codes: IBA biological aspect of ancestor; IEA electronic annotation; IMP mutant phenotype; ISO sequence orthology; ISS sequence or structural similarity

Genes annotated directly (10):
- Dag1 (dystroglycan 1): acts upstream of or within, ISO
- Ephb2 (Eph receptor B2): involved in, IEA; ISO
- Fzd3 (frizzled class receptor 3): acts upstream of or within, ISO
- Nell2 (neural EGFL like 2): involved in, ISS; ISO
- Nrp1 (neuropilin 1): involved in, IEA; ISO
- Ptch1 (patched 1): involved in, IMP PMID:19946319
- Robo3 (roundabout guidance receptor 3): involved in, IEA; ISO
- Ryk (receptor-like tyrosine kinase): acts upstream of or within, ISO
- Shh (sonic hedgehog signaling molecule): involved in, IMP PMID:19946319
- Smo (smoothened, frizzled class receptor): involved in, IMP PMID:19946319; IBA

Genes annotated directly: involved in, ISO (5):
Adam17, Gdnf, Ncam1, Nfib, Vegfa

Shown not to apply (1):
- Vegfa : involved in, ISO
